# MICROCYSTIN-LR

Organism: Homo sapiens
Source: Probes & Drugs

Targets (11):
- CAWG_01946: inhibitor; covalent
- NPY4R (neuropeptide Y receptor Y4): biochemical pActivity 8.77
- PPM1A (protein phosphatase, Mg2+/Mn2+ dependent 1A): biochemical pActivity 8.52
- PPP1CA (protein phosphatase 1 catalytic subunit alpha): inhibitor; covalent; biochemical pActivity 10.0
- PPP1CC (protein phosphatase 1 catalytic subunit gamma): biochemical pActivity 8.91
- PPP2CA (protein phosphatase 2 catalytic subunit alpha): inhibitor; covalent; biochemical pActivity 9.5
- PPP2R2A (protein phosphatase 2 regulatory subunit Balpha): biochemical pActivity 10.19
- PPP2R5A (protein phosphatase 2 regulatory subunit B'alpha): biochemical pActivity 10.0
- PPP5C (protein phosphatase 5 catalytic subunit): biochemical pActivity 9.0
- PTPN1 (protein tyrosine phosphatase non-receptor type 1): biochemical pActivity 9.46
- TFPI2 (tissue factor pathway inhibitor 2): biochemical pActivity 9.0
